Organism: Rattus norvegicus
Source: Gene Ontology annotations
Aspect: molecular function
Evidence codes: IEA electronic annotation; ISO sequence orthology

Genes annotated directly (1):
- Tarbp1 (tRNA guanosine 2 -O-methyltransferase TARBP1): enables, IEA; ISO

GO term: tRNA (guanine(18)-2'-O-ribose)-methyltransferase activity
Catalysis of the reaction: S-adenosyl-L-methionine + guanosine 18 in tRNA= S-adenosyl-L-homocysteine + 2'-O-methylguanosine 18 in tRNA + H+.
Identifier: GO:0141100
Synonyms: tRNA (guanine(18)-2'-O-)-methyltransferase activity; tRNA (guanosine(18)-2'-O)-methyltransferase activity
Parent terms: is a tRNA (guanine) methyltransferase activity
